Organism: Drosophila melanogaster
Source: Alliance of Genome Resources disease annotations
Evidence codes: IEA electronic annotation

Associated genes (4):
- CG17271 (uncharacterized protein): implicated via orthology, IEA based on MCFD2 (Hsa)
- CG7560 (uncharacterized protein): implicated via orthology, IEA based on MTHFR (Hsa)
- ergic53 (ergic53): implicated via orthology, IEA based on LMAN1 (Hsa)
- Ho (Heme oxygenase): implicated via orthology, IEA based on HMOX1 (Hsa)

Disease: factor VIII deficiency
A hemophilia that has material basis in Factor VIII deficiency, which results in the formation of fibrin deficient clots which makes coagulation much more prolonged.
Identifier: DOID:12134
Synonyms: classic hemophilia; classic hemophilia A; classic hemophilias; congenital factor 8 deficiency; congenital factor VIII deficiency; congenital factor VIII disorder
Parent terms: is a hemophilia; is a X-linked recessive disease; is a hemorrhagic disease; is a Inherited Blood Coagulation Disease; is a Coagulation Protein Disorders
